# disaccharide catabolic process (GO:0046352)

Organism: Saccharomyces cerevisiae
Source: YeastEnrichr library GO Biological Process 2018
Set type: genes annotated to a Gene Ontology biological process

Genes (17):
ATH1, IMA1, IMA2, IMA3, IMA4, IMA5, MAL11, MAL12, MAL32, NTH1, NTH2, SNF2, SNF5, SNF6, SUC2, SWI1, SWI3
